Organism: Drosophila melanogaster
Source: Alliance of Genome Resources disease annotations
Evidence codes: IEA electronic annotation

Associated genes (1):
- para (paralytic): implicated, CEA (para<R-H>) PMID:34475263; CEA (para<GEFS+>) PMID:32054635; CEA (para<GEFS+>) PMID:34330816 | implicated via orthology, IEA based on SCN1A (Hsa)

Disease: generalized epilepsy with febrile seizures plus 2
A generalized epilepsy with febrile seizures plus that has material basis in heterozygous mutation in SCN1A on chromosome 2q24.3.
Identifier: DOID:0111294
Synonyms: GEFS+2; GEFS+, type 2; GEFSP2; generalised epilepsy with febrile seizures plus 2; generalised epilepsy with febrile seizures plus type 2; generalized epilepsy with febrile seizures plus, type 2
Parent terms: is a generalized epilepsy with febrile seizures plus
